Disease: Heinz body anemia
Species: Caenorhabditis elegans
Database: Alliance of Genome Resources disease annotations
Description: A congenital nonspherocytic hemolytic anemia characterized by nonspherocytic hemolytic anemia of Dacie type I with Heinz bodies seen in erythrocytes after splenectomy that has material basis in heterozygous mutation in the HBA1, HBA2 or HBB genes on chromosome 11p15.4, 16p13.3, and 16p13.3, respectively.
Identifier: DOID:0111363
Synonyms: Heinz Body Anemias; Heinz Body Hemolytic Anemia
Parent terms: is a autosomal dominant disease; is a congenital nonspherocytic hemolytic anemia
Evidence codes: IEA electronic annotation

Associated genes (3):
- glb-14 (Globin domain-containing protein): implicated via orthology, IEA based on HBA1 (Hsa), HBA2 (Hsa), HBB (Hsa)
- glb-34 (Globin domain-containing protein): implicated via orthology, IEA based on HBA1 (Hsa), HBA2 (Hsa), HBB (Hsa)
- gsr-1 (Glutathione reductase, mitochondrial): marker via orthology, IEA based on GSR (Hsa)
